microRNA set: positive regulation of mesodermal cell fate specification (GO:0048337)
Species: Mus musculus
Database: miEAA, GO Annotations mature

microRNAs (1):
mmu-miR-1a-3p
